Organism: Danio rerio
Source: FishEnrichr library GO Biological Process GeneRIF Predicted zscore
Set type: genes predicted for the term from their co-expression with genes already linked to it

Genes (57):
- bmper (BMP binding endothelial regulator)
- col10a1a (collagen, type X, alpha 1a)
- rhoab (ras homolog gene family, member Ab)
- naa10 (N-alpha-acetyltransferase 10, NatA catalytic subuni)
- bmp2b (bone morphogenetic protein 2b)
- sdc2 (syndecan 2)
- mdm2 (MDM2 proto-oncogene)
- kri1 (KRI1 homolog)
- ube2ia (ubiquitin-conjugating enzyme E2Ia)
- dkc1 (dyskerin pseudouridine synthase 1)
- yap1 (Yes1 associated transcriptional regulator)
- creb3l2 (cAMP responsive element binding protein 3 like 2)
- irf7 (interferon regulatory factor 7)
- selenoh (selenoprotein H)
- ajuba (ajuba LIM protein)
- hars (histidyl-tRNA synthetase)
- net1 (neuroepithelial cell transforming 1)
- uqcrb (ubiquinol-cytochrome c reductase binding protein)
- cyp26b1 (cytochrome P450 family 26 subfamily B member 1)
- sparc (secreted protein, acidic, cysteine-rich (osteonectin))
- en2a (engrailed homeobox 2a)
- bmp2a (bone morphogenetic protein 2a)
- pard6gb (par-6 family cell polarity regulator gamma b)
- naca (nascent polypeptide associated complex subunit alpha)
- ifitm5 (interferon induced transmembrane protein 5)
- nop10 (NOP10 ribonucleoprotein homolog (yeast))
- mmp14a (matrix metallopeptidase 14a (membrane-inserted))
- entpd5a (ectonucleoside triphosphate diphosphohydrolase 5a)
- ddx27 (DEAD-box helicase 27)
- rtn4a (reticulon 4a)
- sp7 (Sp7 transcription factor)
- snu13b (SNU13 homolog, small nuclear ribonucleoprotein b (U4/U6.U5))
- ybx1 (Y box binding protein 1)
- eif1axb (eukaryotic translation initiation factor 1A X-linked b)
- etv4 (ETS variant transcription factor 4)
- wls (Wnt ligand secretion mediator)
- metap2b (methionyl aminopeptidase 2b)
- polr1c (RNA polymerase I and III subunit C)
- eif4ebp3l (eukaryotic translation initiation factor 4E binding protein 3, like)
- leo1 (LEO1 component of Paf1/RNA polymerase II complex)
- mdka (midkine a)
- serpinh1b (serpin peptidase inhibitor, clade H (heat shock protein 47), member 1b)
- rasl11b (RAS-like, family 11, member B)
- kremen1 (kringle containing transmembrane protein 1)
- nkx3-2 (NK3 homeobox 2)
- dlx5a (distal-less homeobox 5a)
- fbl (fibrillarin rRNA 2'-O-methyltransferase)
- dlx3b (distal-less homeobox 3b)
- elocb (elongin C paralog b)
- inppl1a (inositol polyphosphate phosphatase like 1a)
- pes1 (pescadillo ribosomal biogenesis factor 1)
- arhgap1 (Rho GTPase activating protein 1)
- sp9 (sp9 transcription factor)
- mmp14b (matrix metallopeptidase 14b (membrane-inserted))
- id1 (inhibitor of DNA binding 1, HLH protein)
- rpl36 (ribosomal protein L36)
- gar1 (GAR1 ribonucleoprotein)

Gene set: RNA stabilization (GO:0043489)
